Organism: Homo sapiens
Source: ChEA3 tissue library, heart
Content: genes co-expressed with the factor in samples of this tissue

Co-expressed genes (300):
CROT, FBLN5, TAF7L, BGN, U82695.9, BHLHE41, RP5-874C20.7, MMP2, COL4A4, CLCA2, RP11-686D22.3, CD200, GALNT10, ANO3, MLC1, LTBP2, AKR1C3, SPESP1, TIMP2, MOV10L1, PSG4, CDK15, BTBD19, TAGLN, FNDC7,
ELOVL3, CCDC170, MEGF6, EOGT, SFRP4, ACTBL2, LAMP2, KRT86, DNASE2, EDIL3, PLBD2, BACE2, FTH1, MAN2B2, CALHM5, GBP1, ALDH1L2, GBA1, RP11-359H3.1, LRP10, TNFAIP6, TREX2, RP11-585F1.6, STAT2, NNMT,
RUSC2, CTIF, CALD1, TPST1, CTD-2514C3.1, ACVR1, CFH, GTF2H1, PLSCR4, CARM1LP, PCDHGB5, DNAI3, DNAJC22, FAP, FBLIM1, ADAM12, ITGB1, C5orf46, LIMA1, CBLN3, CREB3L1, LAMP1, RECK, PIK3IP1, DPP4,
MUC1, SPARC, DDAH1, CNST, B4GALT1, SEMA3C, GAS6, RP11-927P21.5, OXTR, ACTA2, PSG3, RP11-420L9.2, PIGZ, PLPPR2, LACC1, NDST1, MFAP5, ACTN1, PLK3, NFIX, ADCY7, DDR2, LOXL1, NPR2, SYNC,
GLT8D2, CDH11, DIPK1A, TIMM8AP1, DEPDC7, RP11-686D22.7, TBC1D20, DNAAF8, LIMK2, FEZ1, SNX33, WNK4, CCDC80, SERAC1, DSTNP1, PDLIM2, AVEN, DDB2, LRP12, GLS, KCNK6, ANXA5, HNRNPA1P59, HEG1, TBC1D2B,
CNOT6LP1, CDKN2B, SCARB2, STON1, CYB561D1, MMP14, HHIPL1, GOLGA5, SH3PXD2A, RPLP1P6, THBS1, PKD2, CTAGE15, CCL26, SLC66A1LP, TNS3, LTBR, TRPA1, PID1, BDKRB1, ATP2C1, PODNL1, TGOLN2, BTN3A3, EDA2R,
DRAM1, PLXNB3, TPM2, RBM43, IBSP, CDH10, SPOCK1, COPZ2, PCDHGA4, WSB2, GSDME, APCDD1L, CD200R1L, EXT2, MYH13, RAB11FIP5, NQO1, NABP1, FCHSD1, AC093162.5, EPDR1, CCDC190, HORMAD1, RUNX1, COL1A2,
HSBP1L1, TMC3, MTX1LP, CMAHP, POLH, SGK1, PSG1, DHX58, GLIPR1, TRAF5, VAMP1, NMI, FKBP9, RP1-130H16.18, RXFP1, ITGBL1, TBC1D3P5, REXO2, SLC35B3, COL4A2, TMEM268, ZP3, GLIS3, PAPSS2, ROS1,
TSHZ3, OSGIN2, TIGAR, SMPD1, MAPK3, CTAGE1, ERLEC1, ANTXR1, EVA1A, ADAM9, RP11-33O4.2, INMT, FAS, STAT1, CNTNAP1, CH507-236L23.2, CH507-338C24.2, COL4A3, NIPAL2, NCSTN, MGAT4B, ANKIB1, PXDC1, ERGIC1, PRUNE2,
MFSD1, PML, TOR1B, NAGPA, ATP10D, MRC2, LINC00933, PARVA, RP1-199J3.5, RP11-187C18.3, ADAMTS10, PHLDA3, ARF4, RP11-228M15.1, MBP, ZFYVE1, ITGB5, PLXDC2, SEC24D, ARSA, SLC25A43, CDC42EP1, MYL12B, ATP5PBP5, ABI3BP,
NIPA1, KLHL5, C1S, BCAR3, RP11-989E6.13, HFE, STS, CALU, FILIP1L, ZC3H12A, RPL23P2, ICAM1, SP100, INHBA, GNS, CLSTN1, CCN2, IL10RB, COL4A1, EHD2, SPATA9, RETSAT, PCDH10, CCIN, VOPP1,
MICAL1, PON2, PDIA5, SHC3, DCBLD1, PRKCA, UBP1, PODN, SUMF1, STIMATE, C21orf140, DAB2, KRT87P, TCTA, CSRP1, CYBRD1, SFXN3, PDCD1LG2, GBP3, COL1A1, TAB3, KCTD16, C11orf24, DOK5, GNG12

Transcription factor: ZSCAN4 (zinc finger and SCAN domain containing 4)
